Organism: Homo sapiens
Source: Harmonizome dataset HMDB Metabolites of Enzymes
Set type: metabolite
Association: protein-metabolite associations by manual literature curation
Measurement: association by literature curation

Genes (34):
- APOA1 (apolipoprotein A1)
- APOA4 (apolipoprotein A4)
- APOA5 (apolipoprotein A5)
- APOB (apolipoprotein B)
- APOC3 (apolipoprotein C3)
- APOE (apolipoprotein E)
- CD36 (CD36 molecule (CD36 blood group))
- CEL (carboxyl ester lipase)
- CES1 (carboxylesterase 1)
- CETP (cholesteryl ester transfer protein)
- CPT1A (carnitine palmitoyltransferase 1A)
- CPT1B (carnitine palmitoyltransferase 1B)
- CPT2 (carnitine palmitoyltransferase 2)
- DGAT1 (diacylglycerol O-acyltransferase 1)
- DGAT2 (diacylglycerol O-acyltransferase 2)
- LIPA (lipase A, lysosomal acid type)
- LIPC (lipase C, hepatic type)
- LIPE (lipase E, hormone sensitive type)
- LIPF (lipase F, gastric type)
- LIPG (lipase G, endothelial type)
- LPL (lipoprotein lipase)
- MGLL (monoglyceride lipase)
- MOGAT1 (monoacylglycerol O-acyltransferase 1)
- MOGAT2 (monoacylglycerol O-acyltransferase 2)
- MOGAT3 (monoacylglycerol O-acyltransferase 3)
- MTTP (microsomal triglyceride transfer protein)
- P4HB (prolyl 4-hydroxylase subunit beta)
- PLB1 (phospholipase B1)
- PNLIP (pancreatic lipase)
- PNLIPRP1 (pancreatic lipase related protein 1)
- PNLIPRP2 (pancreatic lipase related protein 2 (gene/pseudogene))
- PNPLA3 (patatin like domain 3, 1-acylglycerol-3-phosphate O-acyltransferase)
- PNPLA4 (patatin like domain 4, phospholipase and triacylglycerol lipase)
- SLC27A1 (solute carrier family 27 member 1)

Set: TG(18:4(6Z,9Z,12Z,15Z)/22:0/22:6(4Z,7Z,10Z,13Z,16Z,19Z))
Link: http://www.hmdb.ca/metabolites/HMDB55391
